microRNA set: GO0030057 desmosome
Species: Homo sapiens
Database: miEAA, miRWalk GO mature

microRNAs (43):
- hsa-let-7a-5p
- hsa-let-7b-5p
- hsa-let-7d-5p
- hsa-let-7e-5p
- hsa-miR-1-3p
- hsa-miR-122-5p
- hsa-miR-1226-3p
- hsa-miR-124-3p
- hsa-miR-125b-5p
- hsa-miR-128-3p
- hsa-miR-148b-3p
- hsa-miR-155-5p
- hsa-miR-15a-5p
- hsa-miR-15b-5p
- hsa-miR-16-5p
- hsa-miR-186-5p
- hsa-miR-18a-5p
- hsa-miR-192-5p
- hsa-miR-200a-3p
- hsa-miR-214-3p
- hsa-miR-215-5p
- hsa-miR-221-3p
- hsa-miR-222-3p
- hsa-miR-23b-3p
- hsa-miR-24-3p
- hsa-miR-26b-5p
- hsa-miR-30a-5p
- hsa-miR-30b-5p
- hsa-miR-30c-5p
- hsa-miR-32-5p
- hsa-miR-320a-3p
- hsa-miR-331-3p
- hsa-miR-335-5p
- hsa-miR-33a-5p
- hsa-miR-34a-5p
- hsa-miR-484
- hsa-miR-532-3p
- hsa-miR-590-3p
- hsa-miR-615-3p
- hsa-miR-7-5p
- hsa-miR-744-5p
- hsa-miR-877-3p
- hsa-miR-9-5p
